GO term: inferior endocardial cushion morphogenesis
Species: Homo sapiens
Database: Gene Ontology annotations
Description: The developmental process by which an inferior endocardial cushion is generated and organized.
Identifier: GO:1905317
Synonyms: ventral endocardial cushion morphogenesis
Parent terms: is a endocardial cushion morphogenesis
Aspect: biological process
Evidence codes: IEA electronic annotation; ISS sequence or structural similarity

Genes annotated directly (1):
- TGFBR2 (transforming growth factor beta receptor 2): involved in, ISS; IEA
